dystonia 37, early-onset, with striatal lesions
Homo sapiens, GenCC gene-disease validity submissions

Identifier: MONDO:0957385

Genes (1):
- NUP54 (nucleoporin 54): limited (autosomal recessive, Ambry Genetics); limited (unknown, Labcorp Genetics (formerly Invitae)) PMID:36333996; moderate (autosomal recessive, PanelApp Australia) PMID:36333996
